Organism: Drosophila melanogaster
Source: FlyEnrichr library GO Biological Process 2018
Set type: genes annotated to a Gene Ontology biological process

Genes (12):
Pms2 PCNA2 CG13690 Xpc Tdg spel1 PCNA mei-9 RPA3 Mlh1 Msh6 tos

Set: mismatch repair (GO:0006298)
